NAC016 (AT1G34180) (part 3 of 4)
Arabidopsis thaliana, AGRIS AtRegNet

DAP-seq targets, PMID 27203113, continued:
AT5G14090, AT5G04980, AT1G79540, AT5G45280, HB27, AT1G69190, AT2G45290, AT5G19090, AT1G49050, AT3G03405, AT3G30840, AT2G37420, AT1G10310, PMDH2, AT3G57480, FRO3, PAH2, AT2G14070, AGL23, AT2G18180, MEF22, UGD2, AT3G58410, ROPGEF14, AT5G53830,
AT5G19730, AT5G34870, BGLU43, EXPB4, AT4G33160, AT5G55340, AT2G24510, AT2G31985, AT5G55150, GGPS6, AT3G01300, U3D, AT1G13310, AT4G01170, AT1G33860, AT5G01150, AT1G23940, AT5G34841, EMB2271, CYP71A25, SBP1, AT1G55070, AT5G37080, DAU1, AT4G14096,
ROPGEF8, AT5G50760, AT5G64710, SVL4, AT5G28927, CIP4.1, AT2G23321, CYP718, AT5G04000, CPI1, OPT3, AT3G49520, AT1G45545, PIL5, TPP, AT1G70740, NUC, AT5G49050, APT5, AT1G78420, AtCaN2, AT2G42330, AT4G16030, AT1G75980, AT2G15130,
AT4G19820, AT1G22790, AT3G46870, AT1G27710, AT5G33898, scpl3, AT3G15115, SDH1-1, AT3G28330, COR47, AT2G05801, AT3G01820, AT5G20050, AT1G56300, MTM1, AT3G03570, AT3G20640, RKL1, AT1G03020, AT2G02400, WAG2, AT5G07490, AT1G24095, UBC29, AT1G09575,
AT2G28400, AT1G28305, cwINV6, AT3G22560, AT1G63520, ERD1, AT1G77620, AT4G30910, NPY4, AT1G01453, AT2G43235, SEOR1, AT1G69572, CAX2, PEN1, EXL4, AT5G03510, AT2G24170, AT1G24430, NAC084, AT4G20690, AT1G28600, GLR2.5, ELF4-L1, AT5G62260,
NF-YA10, SFH3, AT4G19633, ACS2, AT4G14100, VAMP727, AT3G25580, AOS, AT1G76980, AT5G61350, NMNAT, DBR1, CP12-3, AT4G02940, AT5G50175, UGT73C6, MEE3, AT4G14530, AT2G05280, c-NAD-MDH2, AT1G10538, AT3G63040, MEE25, AT2G36260, AT4G22285,
AT3G48237, DPE2, EULS3, AT5G19485, AT1G34480, AT3G60750, ARI12, NCED9, LHT1, UGP2, CRK1, AT5G44960, PUP10, AT1G21220, LBD19, RLK, AT2G21830, MIR447a, AT4G03364, TBL4, AT5G56820, ML3, AT5G40520, ABCA4, GSTU20,
CRK42, AT4G22592, AT1G74910, AT1G69840, XLG3, PIA1, AT4G05380, AT4G32080, BIM3, AT5G09280, PIL6, AT1G27260, AT4G25320, AT1G08210, AT1G63570, AT4G24100, CIPK25, AT1G29480, AT1G14340, AT1G30180, MYB81, HK1, LFR, AT1G23030, POK2,
AT2G04600, AT3G23680, AT1G60110, EMB2369, AT1G78400, DIN9, AT3G04715, BRXL1, AT4G02930, AT3G26140, GH9B17, AT1G68400, AT1G14190, EMB2758, CAT9, RIPK, AT5G11840, AT3G06470, AT1G05280, AT1G65200, RTFL18, AT3G42420, LAP3, AT2G24560, PRA7,
AT4G29548, AT4G10070, MIOX4, AT3G03890, ABCC7, AT3G09620, AT1G62160, AT5G35950, AT3G45390, MLO15, AT1G22510, NAC011, AT5G28210, MYB28, JAZ5, SSI2, AT4G08054, AT2G43890, MEF14, DML1, MYB59, AT1G56310, RVE1, AT3G29727, AT5G01950,
PKDM7D, AT1G35820, AT1G07175, AT2G18480, AT1G78520, AT2G20724, LRR XI-23, BSL3, AT1G10790, AT5G53635, AT5G17460, AT2G38480, GSO2, AT2G25770, AT5G19740, UCN, AT2G27310, AT5G19300, AT5G57080, AT5G54148, RVE2, AT2G31690, AT5G48205, AT1G80950, APT2,
AT3G58570, AT3G19470, RLP2, AT1G31400, PMI1, AT2G18150, AT2G13920, PUP2, AT4G06692, AT3G54080, IAR4, AT4G13180, AT2G37470, AT5G08505, CHI, FMO GS-OX5, AT3G28580, AT4G00990, AT1G26270, RABB1a, AT2G14640, SUS4, AT5G39861, ABS2, MIR842,
UGT73D1, AT1G13130, AT5G41140, SDD1, AT1G35790, SBP2, AT4G13600, AT5G54000, AT4G35820, AT1G60460, PLIM2b, AT5G42670, AT1G51840, AT2G25220, CYP705A12, CSLE1, XPO1A, TBL19, AT4G21700, AT1G19240, AT4G24480, AT3G05602, AT1G70950, THA2, VCR,
AT3G09830, AATP1, IPK1, AT4G21650, iPGAM2, TSD2, AT3G10840, COPT5, AT1G23180, AT2G26790, AT4G25040, AT3G22850, AT3G47610, AT5G24210, PSBO2, AT1G15480, AT2G19650, AT5G29629, AT1G76640, AT2G14370, AT5G58880, AT5G63410, AT2G02870, SQS2, AT2G29930,
AT5G46520, AT1G19110, MIR156h, AT3G04360, AT5G44540, AT3G60060, GAE1, NAC010, AT1G50140, AT5G22930, AT1G14240, CYP705A6, AT4G30050, SDP6, AT4G00895, AT2G42990, AT2G36200, AT2G02780, AT3G32035, AT1G30780, AT5G34832, VDAC3, AT5G65380, AT2G30550, HB22,
AT1G76290, AT1G30640, AT1G72530, IAA9, AGL75, AT4G03100, AT1G55604, SUS1, CSLG2, MBD7, GATA20, AT4G13580, AT1G52200, AT3G51120, RR10, AT4G12090, AT5G15995, CAX6, HMGB5, GrxC5, AT3G12955, SAUR15, ITN1, AT3G53402, AT1G67300,
AT5G21070, AT3G44840, NRT1:2, AT3G15280, AT1G02330, AT5G57770, NAC13, AT2G11410, AT4G27400, CLE45, AT4G26483, AT4G01040, AT1G52910, AT5G52990, AT2G06410, AT3G57060, AT4G28380, UGT73B3, NdhU, APK, ELP, AT1G66870, AT2G04810, MYB13, SLAH2,
NRT1.1, SBP3, KLCR2, AT3G23930, AT2G20470, RPK2, AT2G25430, AGP24, AT2G12160, AT4G35220, AT5G01610, TBL38, AT3G42110, RSY3, AT5G11027, AT5G42568, ELF5A-1, GA20OX2, CDPK1, AT5G64110, HERK2, YUC7, WAK2, G3Pp4, AT2G27505,
AT3G53065, AT1G23240, SOB5, CRK18, AGL92, AT1G49850, AT3G46730, C2, AT4G12520, APS2, AGP27, AT2G18245, UCH1, IDL3, FH6, emb1967, IAA18, GATA11, AT5G36900, AT3G15300, ECA3, AT5G06270, AT5G20970, MIR845a, AT1G33530,
DRH1, RPL10B, AT5G52605, UBQ10, AT2G39870, AT1G20320, CYP716A2, AT1G33170, CRLK1, AT4G16450, AT2G42350, AT2G24592, AT3G10290, CYP735A1, NAC017, FLA12, AT1G32390, CYP71B26, AT4G21437, AT1G65170, WAKL6, sks8, AT1G73480, AT4G20820, ABCA12,
GA2, AT2G04495, AT5G44950, AT2G40081, AT5G63070, AT3G60410, AT1G10400, BLH8, AT3G47580, BZIP27, EMB2771, CYP705A3, AT3G14560, SDG4, AT3G15720, AT1G49960, PORA, AT1G36010, AT2G44370, AT2G43180, AT5G64550, AT1G22403, AT3G45690, AT3G26610, AT5G44260,
AT1G50280, AT5G11325, AT2G24040, AT1G47370, AT3G03970, CFM3A, AT5G40450, NAC047, AT5G18130, PYE, ULT2, CRK38, AAE2, AT4G06539, AT1G36330, CRK24, GLR2.3, AT5G10750, AT5G01260, AT2G44710, MIOX2, AT3G28830, CAN, AT3G06530, AT4G16070,
AT1G14160, AT3G53690, AT1G32950, UBC26, AT5G45650, NTRB, AT5G13210, PER64, AT1G77992, AT2G30942, AT2G48060, AT5G28960, AT2G42955, GIP1, TY1, AT4G39838, AGL39, CRK37, AT1G43897, NAI1, AT5G61950, AT5G25475, BRG2, AT2G46690, AT4G15420,
AT5G48370, GLR2.8, emb2444, MAPKKK15, AT5G16300, AT4G03620, AT5G04390, ABI5, AT4G14225, AT1G44180, AT1G26660, MPK10, AT2G15630, AT1G15175, AT1G43810, HDG11, OFP3, AT1G58410, AT1G03010, GA20OX1, AGL16, AT4G15720, AT4G39780, AT4G30250, AT5G20310,
RKD1, AT1G13640, AT5G08139, AT1G55675, AT3G61500, AT1G12725, AT3G28850, AT5G50915, AT3G14515, AT2G38970, REV, AT3G24530, AT1G14710, AT5G64690, AT5G35660, LYK2, AT4G27700, SYP73, CYP705A1, AT1G62220, PHT1;7, SUFE2, AT3G21000, GPX6, AT5G55620,
GRF9, AT4G14060, XTH15, AT2G05160, CYP76C7, AT4G20040, AT5G01590, AT1G14940, eIF6A, AT1G80290, AT5G53800, AHG1, AT3G07710, AP4.3A, AT1G11030, AT5G02870, AT3G02280, AT1G27670, CaS, MYB112, MYB69, MIR172e, CAB1, SWEET10, AT3G08680,
AT5G49100, AT5G10620, GA1, MPK17, AT4G23950, AT1G70400, BI1, AT4G22214, SRS6, AT2G34835, HEMD, AT3G59330, AT1G30945, JAL23, AT2G19410, AT1G76940, JOSL, AT1G15772, AT2G24255, AT4G01670, IMPA-7, AT5G55070, DPB, AT1G78990, AT4G28811,
ZFP2, PP2CG1, AT5G29560, AT2G09994, CYP702A2, AT2G29810, ACA8, ZFN1, AGAL2, CDC27a, AT1G69710, AT3G16880, PAPS1, AT1G02470, AT3G05746, RALFL12, AT4G23515, BCS1, REM22, AT4G08135, AT5G52450, BSK11, AT3G50610, AT3G60328, AT4G04460,
AT1G15180, SPT1, ABCC6, AT3G60340, AZG2, AT2G19090, AT1G10340, OTP86, AT4G17780, IQD14, AT1G49870, AT4G16442, AT5G17500, AT4G18540, iqd21, AT4G28410, AT4G11340, AT1G74060, TIM44-2, AT4G39290, AT1G60400, AT4G25740, AT2G40240, AT5G40060, CYP722A1,
LBD18, AT3G03060, AT5G18525, AT1G53330, AT5G19540, emb2458, AT3G56770, AT1G75230, AT2G17630, TIF3C2, AT1G20940, ZIP4, AT4G14815, AT4G20840, HCC2, AT3G56010, AOX1B, AT1G17970, AT5G22560, MEE59, AK3, CRK25, AT2G27980, AT5G06790, AT1G44382,
AT4G14251, emb1692, AT4G32090, AT1G03390, OFP2, DES-1-LIKE, AT3G56600, ASN3, AT3G02560, AT3G55190, CNGC7, AT2G17170, AT5G58900, RLP24, AT1G01240, AT4G35120, AT5G57670, AT1G11160, AT2G27630, AT3G21130, AT1G10770, CPK26, AT3G44215, AT4G33230, WRKY8,
AT3G61950, AT3G58820, AT1G43940, AT5G20190, RALFL33, AT5G11570, J11, AT2G16245, SK15, TPR12, AT4G22240, AT3G17450, AT5G47340, AT2G40620, AT3G50730, PHB1, AT5G20820, AT1G64600, MEE34, AT1G36390, AT3G09320, AT1G67920, AT3G04900, TOPP8, AT3G05741,
AT3G19430, AT5G66260, RBL, AT3G04540, AT4G15260, RLM3, AT1G02460, AT2G19310, AT5G17730, AT1G48700, AT3G43622, GDI2, MLP-300B, FAH1, AT1G22580, UBC6, AT1G51805, PGL1, AT1G30670, THI1, AT3G28510, PEX11C, AT1G04500, AT3G03320, AT4G19920,
NFD6, AT4G13760, AT1G06750, TGG3, MYB29, AT5G44562, MYB101, AT5G18350, AT1G16770, CW9, AT1G29025, CHX16, AT3G50400, AT3G27230, AT1G55660, AT2G47570, CSLA11, RCN1, AT3G01030, AT3G19920, ATM1, NPY3, AT5G56200, AT5G25102, TCP-1,
AHL18, AT3G47040, AT2G10230, AT3G16200, AT4G04972, XIC, CLC-B, AT1G01830, AT5G36210, SDH2-1, NF-YA8, RGF9, AT1G49975, SNC1, CYP71B2, AT4G12617, RAP2.2, AT2G01220, AT2G29610, SVB, AT5G47460, AT3G11405, EXPA10, AT2G41390, AT5G23970,
SOM, AT2G01300, AT1G54280, AT2G19755, AT5G35805, AT5G60670, AT3G23510, CRK3, AT3G54000, PSAH2, AT5G54550, ABCB11, AT2G38646, AT2G38570, GDU4, AT5G38870, PIN7, AT4G23470, AT5G16090, SCL14, CYP86C3, NAC024, AT1G03910, AT2G43440, AGL41,
AT5G59600, AT5G54320, AT1G28591, DIC3, NHX4, PFI, AT3G61930, AT5G55420, RAE1, BG1, FACT, TTG2, AT5G50345, HR3, ABC1, AT1G71360, AT2G23300, AT1G32360, AT3G62110, AT4G11950, AT1G66480, AT4G23590, AT2G06770, ALY3, AT1G68905,
AT1G31175, AT4G03873, AT4G09143, AT3G42240, MAPKKK17, HCEF1, AT4G19970, AT1G70430, RTL1, FBA2, AT3G43930, AT3G59510, AT3G30145, ABI4, SNL5, AT1G75640, AT1G29320, AT5G37220, CCX4, AT2G40270, AT2G29170, AT1G08890, AT3G61420, AT1G20500, AT5G25280,
SQE3, EMS1, AT5G38005, AT1G80530, ARV1, AT2G35605, MIR406, RLP7, AT5G13500, DAR5, G18F, XIE, AT5G66580, AT5G38393, PIP2;8, MKK10, AT3G48220, ALDH11A3, AT1G43781, AT5G46080, AT1G44080, AT5G19760, AT2G37750, AT1G57580, AT5G56990,
AT5G07170, AT4G11160, AT1G19020, AT5G42210, IQD30, AT1G16500, bHLH38, AT1G49500, AT3G57340, AT3G09430, AT4G34670, SP1L5, TBL20, AT1G63850, CRK16, UGT71C1, FAB1, AT3G10185, AT3G44740, AT4G06551, ARV2, SCL13, AT2G31862, AT2G26160, ETFQO,
AT1G48870, AT1G60330, AT3G18900, AT5G17750, MLO2, YUC6, AT1G12630, CPZ, AT5G65207, AT3G27770, AGP14, GAPC1, MIR866, AT4G18372, CHR42, Erv1, RABC2A, MCM2, AT4G19520, AT3G46901, TAP46, AT5G09290, AT4G13615, AT3G08762, AT5G55790,
AT5G60090, AT2G33180, AT4G33150, AT5G33399, AT3G62450, AT2G41475, GSTF4, AT2G14835, AT1G11800, AT2G29660, AT5G47550, AT1G18060, AT5G66310, AT1G65160, AT4G21780, cwINV4, AT3G45253, AT4G09540, AT1G53790, PID2, AT3G20975, AT5G33175, ACS7, AT5G52270, SRS7,
MAP18, ZFN3, ROP1, AT4G08230, AT3G16600, AT5G08600, P5CS1, AT2G43320, AT2G30540, COBL8, MUB6, AT5G01660, AT4G29750, AT4G36050, AT2G39020, GLTP1, MAM1, YSL3, TRM30, AT5G08270, AT1G53290, MIR156f, AT4G16235, AT3G54410, AT2G29520,
AT1G33350, AT1G63530, LCR49, TGA10, TPS3, AT3G20700, AT5G44410, PSAK, AT3G26880, AT5G10210, AT5G22470, DTA4, AT4G00580, NIT1, IAA33, PLP4, GH9C3, AT2G01550, ZIP10, AT3G22945, UBP5, PHB, AT5G57480, NRPD7, AT3G19200,
AT3G60238, FAF2, TUA4, OFP6, AT3G27884, AT5G52882, AOC2, PUM20, OPT2, DTX1, AT5G65274, AT4G14240, AT3G42890, PRK2A, HDG8, AT2G30660, ZPR1, UGE3, AT1G55770, AT2G17710, TMO6, LATE, RS31a, AT4G04693, ATTPPA,
AT5G55410, AT4G33770, RABA5a, OTP82, GLP6, NF-YC8, PLDDELTA, AT5G57070, AT5G01790, AT1G66010, AT1G33615, AT4G34760, AT5G19970, AGL6, ARO4, GRP2B, CYP705A33, TRM10, PLA-I{beta]2, AT3G13228, AT3G22030, AT3G58230, VOZ1, AT3G25130, LPLAT2,
AT2G23093, AT3G11320, AT2G33420, 5PTase12, AT1G54740, SWEET7, TMK1, AT2G40745, VND1, AT3G20655, TTA1, AT5G17200, AT1G25370, MYB65, PI, AT1G13490, PP2-B1, AT2G44780, AT1G51050, AT5G19850, AT1G08340, NAC023, CHX12, AT3G01085, AT2G05590,
AT1G01980, AT3G42386, OCT3, AT1G36622, AT2G25790, AT5G48770, AT5G29015, AT5G01390, AT2G18193, AT4G20030, AT3G29156, AT5G63080, AT5G03750, AT1G36880, AOC3, AT5G58750, MEI1, BGLU5, U6acat, NF-YA3, MYB96, YLMG1-1, AT3G45680, AT3G52990, AT3G14060,
AT5G54375, AT5G31821, AT2G47720, AT1G51210, AT5G38960, AT2G31850, AT5G11500, AT5G63630, AT2G34150, AT3G02810, AT3G06920, WRKY17, GSTT2, IQD10, LOJ, AT4G08053, NET1A, AT1G06645, AT2G20670, AT1G54730, AT4G26770, CYP89A2, AT5G66053, XBAT34, AT5G25790,
AT4G35240, AT5G05600, AT5G16900, AT2G26130, AT4G04635, AGL18, AT4G33420, NIA2, AT3G54804, AT4G09965, DAA1, AAP2, AT1G53366, CCL, ASML2, AT3G23690, JAL34, AT3G52580, CRK30, CHX6A, KEG, AT3G14855, WRKY25, AT3G55590, AT2G40350,
AT4G24300, AT1G49032, AT4G37895, ROT4, AT2G36815, AT1G48912, PUM17, AT1G56520, AT1G68930, UBA1, ARL2, AT3G21050, AT3G62529, SNX2b, AT3G16650, AT3G22133, AT2G22955, AT1G26590, AT5G26717, MLO14, NAKR3, AT2G30105, FLN2, WRKY42, AT1G35130,
AT1G74470, AT1G02750, GPX3, AT5G55520, AT2G39860, AT4G29450, AT4G19420, PSK1, XIH, CRF4, CER2, AT2G35200, AT1G11520, SAMC1, SUMM2, ERF73, LNO1, UGD1, AT1G21340, AT5G49900, UGT85A2, AT5G27550, AT5G18090, AT5G62627, AT5G06330,
TEM1, AT3G47330, PP2-A11, CSTF77, AT3G58520, AT4G00300, TPP2, XDH2, AT1G54035, AT1G53543, AT2G17970, scpl46, AT5G29562, AT2G36940, LGT8, LON3, AT5G29029, AT4G14103, AT3G18420, MET18, BUD2, AT2G22650, AT1G10810, AT2G42760, GulLO7,
GAPC2, ABCC3, RTM3, AT5G32850, AT1G17540, LRL3, AT2G44500, PIP1C, AT1G54600, AT4G08949, EDA8, STY2, AT2G24460, AT1G44160, AT2G16360, NAC007, AT1G78910, AT1G09410, WAVH1, AT5G27480, ERF110, MYB64, AT3G42798, AT1G67580, PEL3,
AT2G10930, FUT10, MYB45, AT2G31725, AT4G12190, AT1G28090, AT3G42181, AT4G38940, AT5G17740, AT2G31520, AT3G24490, PLC9, AT2G27440, IMPA-1, AT1G31520, AT1G21730, AT2G35480, NOV, AT1G42240, AT2G13630, AT5G67640, BG3, AT4G20970, AT1G73950, AT4G01023,
CYP83B1, ETT, SARD1, AT5G66670, EGY2, AT1G31072, AT2G16660, AT4G24050, AT1G24110, AT3G20610, AT5G03580, LCR73, DPA4, AT1G70880, AT1G06135, AT5G27990, AT1G27385, AT1G79620, AT4G02800, ABCI9, TGA1, AT5G19270, RPI2, ACR8, AT2G12770,
AT3G03330, sks15, IBH1, AT1G48195, AT5G57345, AT5G31032, AT4G34330, RBOHA, AT1G31710, AT2G21690, AT3G07870, AT4G27290, AT5G28145, MGDC, AT3G44090, AT2G15300, AT3G19390, EMB975, GT18, SEF, AT3G17280, AT4G15020, SAG13, AT1G67690, AT1G30880,
AT4G14480, HXK2, AT5G51930, MEB1, AT5G16250, STN1, RL4, AT1G73040, AT5G64230, PANC, AT5G54045, Prx37, AT3G13590, AT5G18980, TAO1, AT4G14280, AT3G17570, AT1G56030, AT3G52460, AT3G05340, AT2G27950, ORP1A, AT2G06020, HAOX2, AT1G06923,
AT1G64270, TPS4, AT1G43600, AT5G67411, AT1G03890, CYP702A3, AT4G16550, UGT73C1, AT2G18876, SKU5, PK3, RAV2, PYL5, AT3G53990, ARLA1C, AT3G62460, ACR9, AT4G09630, AT5G60350, AT3G49440, MAPKKK18, AT5G20440, UMAMIT35, IAA19, MIR397a,
AT5G64640, FRO8, AT1G66990, AT5G07600, NPH3, AT5G14560, AT1G55240, AT2G38823, KNAT6, CDC5, AT1G03400, XERO1, YLS5, AT4G03380, GATA19, AT1G72500, AT5G59450, NMT2, CYP81D6, RSH3, AT4G00695, AT5G54130, AT1G28640, CYTC-1, RLP37,
DL1D, AT4G38730, AT3G14172, NAT8, RAD52-2, AT1G30660, CID5, AT4G28430, AT4G13885, AT3G44980, CYP705A8, AT5G17950, AT5G54420, AT2G26800, AT4G12690, AT1G61475, GLL22, AT1G28685, SOT17, AT3G14200, EDA18, bZIP, AT3G50835, AT5G05320, CPK22,
AT5G52540, AT2G10802, TPR2, AT1G19040, GDH3, MMT, AT5G04690, SYNC1, IQD19, AT2G23960, YUC5, AT5G32619, AT3G46800, AT1G24062, ARAB-1, MLP328, AT3G27328, AT3G09330, RLP56, AT3G13370, RPD1, AT1G26200, AT3G07450, AT1G77610, NAS1,
AT4G12735, AT5G32975, AT3G12587, AT1G31080, AT1G29080, AT4G24175, AT2G14661, BZIP49, AT4G14610, TET13, BGAL5, AT5G22550, AT5G40880, AT3G28321, AT2G46520, AT4G06525, UMAMIT20, AT4G08340, GLR1.1, AT1G03740, AT5G49710, AT1G38140, AT4G31110, PYRD, AT1G16750,
AT2G28770, RHL1, AT2G28105, SDT, AT1G09176, AT5G54569, bHLH39, AGL104, ERF1-2, PUM22, AT1G04000, AT3G25960, AT1G15200, AT3G28790, AT1G04300, AT5G44990, AT1G75800, PIF3, AT5G10020, XBAT35, AGO3, AGP5, AT1G62170, AT4G30170, AT1G70130,
IDD16, AGL93, AT4G19610, AT5G55980, PDF1.2b, PDE345, AT5G02660, ICK1, AT1G27090, AT1G29740, AT4G37900, GLU1, MAPKKK6, AT5G38030, AT1G20920, AT1G45760, PLDP2, AT4G14403, AT3G45256, AT5G25320, AT5G39090, WHY1, AT5G61800, AT1G67130, TRM11,
AT1G60320, SKOR, AT1G19660, AT1G68585, CYP90D1, PSD, CYP78A8, AT3G15040, AT2G29280, CLO4, AT2G44255, AT4G30260, POLH, POLGAMMA1, SDN2, AT2G22060, AT3G45410, AT4G07498, CYP71B9, AT2G02440, FBH4, AT4G19645, MC6, AT2G19180, AT4G15450,
AT3G16840, AT5G58810, PP2-A7, AT1G17780, IRX15, ATMPK8, PDE331, ABCB21, AT1G01320, AT2G01360, SDH5, CEL3, AT1G10040, ABCG15, AT5G51650, CRK41, AT3G24790, MIR847, GSTU2, AT3G18560, AT2G17477, AT1G67150, AT1G20400, AT3G12545, AT2G47010,
AT3G28550, CRF9, scpl16, AT1G24420, AT1G21529, AT2G37700, AT4G21445, HR1, AT1G11608, ABI1, HBT, RBL2, PIP1;4, AT1G67270, GNL2, TT4, CYP709B3, ECHID, AT5G63370, ABCB19, AT5G37330, AT3G48425, AT4G05095, AT2G43720, AT2G41890,
AT5G35736, ckl7, AT2G33796, VSR6, AT2G03935, AT1G76830, STY1, AT1G11410, AT1G32600, PRA1.A3, MPK1, UCNL, INT2, AT3G43625, CRR21, AT3G14580, TRM24, PDLP7, AT3G57010, AT1G19200, AT5G34867, AT5G37478, AT4G34220, AT4G31280, BAS,
AT4G36420, AT1G23830, COX10, AT1G21290, AT2G45750, AT5G07640, AT1G80610, AT4G24290, AT1G20310, AT1G01770, AT3G30160, AT2G12890, AT3G16510, SPT16, RPA, RPB5E, AT5G25990, AT1G74458, AT4G36925, AT1G17400, AT1G15830, FTSH6, AT2G43500, AT3G07940, AT1G31245,
MYB120, AT1G77880, CRK8, AT2G44830, BCB, AT1G21528, AT1G79190, AT5G38230, HSF A4A, CSA1, AT4G33980, AT5G51170, NIG1, DRT111, CRF10, BBX32, KCS12, HK2, AT1G70180, EDA39, AT2G29220, AT3G29725, AT1G06030, PWD, AT5G44660,
ckl12, ABCG12, AT3G18720, AT5G05520, AT3G12915, HB1, AT1G19490, AT4G15650, AT4G00290, AT3G42052, XBAT31, MYB78, DYW1, AT1G50190, RLP6, SRD2, AT3G13594, SNRK2.3, AT3G61300, AT5G10200, AT3G11130, PAP10, AT5G18140, AT2G36885, AT3G12710,
AT1G50070, AT1G78760, RS3, BEH2, AT3G01760, AT5G45116, AT3G55720, AT2G28490, AT1G49350, UPL2, IRX9, CYP71B11, PSBQ-2, AT5G10110, AT4G19140, AT2G25260, AT5G55900, AGL55, AT2G18490, ABCG9, AT3G49200, AT4G15060, AT1G72790, AT5G28060, AAE12,
AT5G40040, AT5G55056, AT3G45620, AT4G12220, AT2G17050, AT2G21520, AT1G17270, AT1G11950, GXM2, AT1G04390, SLP2, AT2G07150, AT4G14620, AT1G67310, LCR48, PLL4, CYP86A8, MSL6, AT1G03730, ASG5, AT4G20290, MYB52, IPMI1, ASP2, emb1997,
UBP22, AT2G43700, AT2G01560, RLP50, CYP81D2, AT4G11610, AT5G62720, AT3G17550, AT3G05170, AT3G53940, PES2, AT1G51730, RPS13A, SKIP6, scpl4, AT5G64190, AT2G01720, AT3G21650, AT3G43850, NAP, GH9B18, FAD2, RGE1, AT1G57770, MGE1,
AT3G28540, PYD4, AT1G07190, AT5G40382, AT4G06700, AT5G14690, GLK2, AT1G13360, AT1G17345, AT3G50420, AT2G37540, AT1G05785, AT1G50732, AT1G32740, AT5G51920, AT2G34740, AT4G14746, AT3G13680, PIPK11, CYP96A1, EDA16, AT2G43261, EXL6, AT3G43110, AT2G10617,
GSA1, ZF3, bZIP7, AT2G17150, AT3G27150, AMT2, CAF1a, AT5G59940, AT1G73210, AT4G38780, AT5G56310, AT4G12545, AT3G21710, BT4, AT1G64610, DMR6, AT5G53820, AT3G59740, AT1G80831, AT1G77460, AT3G56350, UGT73C2, HRGP1, AT2G04036, EXL2,
AT1G59970, FdC2, CYP707A1, SHI, AT3G03440, UBP7, AT4G03370, AT1G16225, CK1, AT5G17720, pPLAIIIbeta, AT4G12270, AT5G32925, MYB117, RABE1e, AT4G18950, PPOX, BRX-LIKE3, AT5G14830, EDA36, AT3G23090, AT2G41150, CYP78A6, AT1G56400, AT5G46680,
AT2G10265, AT2G46995, CYP705A5, AT3G25572, UGT78D3, AT5G63130, CYP709B2, AT2G36950, RLP20, PYL10, SKB1, AT1G61590, AT4G23740, AT2G32130, AT1G71691, AT1G41840, LACS3, LINC2, AT1G78040, AT1G29090, AT1G49060, HVA22C, CYP71B17, NDA2, AT1G65385,
AT4G10820, AT3G06320, AT1G64050, STY17, AT5G13260, SVL2, AT1G03620, CLL1, TRIP-1, AT2G37650, AT5G54240, AT2G05185, AT1G77940, AT3G10912, AT3G60110, AT5G11930, AT3G56060, AT4G19460, AT1G26762, AT1G34340, AT3G63460, AT1G18310, CJD1, AT3G45540, G3Pp2,
AT5G52420, AT1G12850, UPB1, AT2G11630, MCC1, AT5G42620, AT5G43540, AT5G61680, KUP5, AT5G43015, AT3G14452, COBL5, GAE3, AT2G31902, AT5G51105, AT3G17890, AT2G01275, AT3G44220, AT1G68230, AT5G36935, LRX1, AT3G22415, PIP2E, AT1G76994, AT4G13470,
AT3G60380, AT3G60710, RLP47, AT3G48840, KT5, AT4G38950, AT4G25170, AT1G69480, AT5G22870, CYP89A3, AT2G42835, AGD11, AT4G33467, AT4G29070, AT5G66660, AT1G53760, AT5G04650, AT5G38250, FIP2, CRU2, AT3G27090, AT3G59130, MIF3, AT5G38780, PUB54,
AT5G46720, AT1G11380, AT5G39230, AT5G56960, DGL, ABCA8, AT1G05270, ALDH5F1, AT3G13432, ILR2, AT2G03250, CCD8, AT2G19440, AT1G17410, AT5G41530, AT1G18191, AT1G43575, AT5G35170, AT5G49448, AFH1, SNL4, AT5G65130, AT5G35200, RWP1, AT3G10820,
EXO70A2, AT5G39470, SUC7, AT2G30310, AT2G05920, AT2G40085, BGLU3, AT5G53780, AT1G77530, Toc90, HSL1, MIR172d, AT1G26790, AT3G23020, AT3G54390, AT2G17210, GLYR2, HCC1, AT4G07475, AT5G28285, AT4G13000, AT5G59530, AT3G29769, AT4G08406, AT5G07940,
AT5G20200, AMS, ENDO3, AT4G17900, SOT12, AT2G16990, AT2G06950, AT3G52742, AT5G07080, AT5G16286, PRF4, AT3G47250, AT1G30700, PKR2, GGT2, DGK6, GLIP6, VIM1, AT5G26250, CAF1b, YUC11, AT5G65650, IPT7, CRL, AT4G15430,
IRT2, AT4G14320, AT5G51360, IREG2, AT3G24615, AT2G40250, AT2G38510, DCL3, AT5G55450, BGAL17, AT4G38225, AAE18, AT1G20735, AT1G18900, FRO7, RRP41, AT5G62280, FLS2, PUM10, AT1G11803, ZAR1, AT4G31615, AT5G27095, AT1G11620, AT1G65830,
AT5G08630, AT1G10220, AT5G22960, AT5G15510, AT1G47770, AT3G44005, AT3G09110, AT3G45577, AT3G57420, AT5G21940, AT1G14250, AT2G27060, AT5G25930, AT5G03420, CRK5, BON1, AT1G62020, PHB5, AT3G52330, AT1G25460, AT4G38495, AT1G49650, AT4G10000, GH9B11, AT5G57570,
AT3G21300, AT3G52220, AT1G66300, AT2G34280, CYP72A15, AT5G58520, KAT1, AT1G63060, TRP1, AT3G19800, KOR2, AT1G21070, AT1G77138, ARFB1A, AT3G50280, AT2G04480, PUB19, BSU1, AT3G16850, AT2G46308, ANX1, NUDT16, LysoPL2, GolS1, AT1G52942,
AT3G59230, AT3G46482, SHL1, AT2G06980, PDF2, AT2G19700, AT3G63290, AT2G23270, AT5G49760, scpl35, AT1G65570, GRH1, AT4G29600, AT4G07825, AT1G79630, AT1G64500, CYP71B6, IDD5, AT3G51075, AT3G05540, AT3G52620, FYPP1, SCRL23, NRT2:1, AT5G28637,
AT5G10730, AT3G53250, AT2G45360, AT3G13229, AT2G44230, AT2G28690, AT2G25530, APT4, AT3G21460, AT1G50890, AT1G05930, AT5G40100, AT5G20370, GT13, U3B, AT5G64343, AT5G27460, AT5G41540, SNRK2.5, FLS5, AGO5, sks4, AT2G10440, AT1G61090, SPL5,
AT3G25577, AT4G08460, AT2G11235, KCS2, RABH1e, AT4G12160, QRT2, AT4G23960, AT1G64320, PP2-B15, AT4G38150, ftsh3, SURF1, AT1G67870, AT2G25590, AT5G27889, GCL2, AT5G64430, AT3G46710, AT1G59453, ABCG4, PRMT10, AT5G61120, RSZ22, NCED2,
AT3G49190, KNAT2, TUB3, GLN1.3, AT1G23690, AT4G13530, AT2G40530, AT5G01440, AT3G51200, AT3G50300, AT1G34160, AT4G25920, APC2, LigB, AT4G11375, AT1G64540, SAC51, AT3G15240, AT5G65980, AT4G23364, MAPKKK7, AT3G63003, AT3G46420, AT5G53990, NIP6;1,
AT4G22800, AT3G09510, AT1G12500, AT3G23171, CESA1, AT2G24700, AT1G50450, AT3G43220, AT1G79910, AT4G27300, AT3G05260, AT1G56130, WOX2, MGH3, TLP-3, JMT, AT4G24830, AT1G73350, AT4G22790, SIS, AT1G47530, AT2G01780, AT3G22723, AT3G26590, AT4G11175,
CST, AT1G75180, AT1G78720, AT1G69080, AT5G45520, TIM44-1, AT3G44060, AT1G21540, AT1G66110, AT1G67050, AT3G56230, AT2G20030, RGL2, AT2G02680, NCED5, CRD1, AT4G17260, CNGC18, AT4G28690, AT5G18040, AT1G77010, AGL38, AT1G13160, AT1G16760, GTE4,
AT5G21900, AT3G20220, AT4G13780, AT2G36370, ARI3, AT2G10800, AT2G32630, AT2G13706, LCR76, AT5G21050, CESA4, BBX9, UBP1B, AT3G25510, MHK, BRG1, AT5G54450, AT5G37790, NAC083, FAR6, scpl40, AT1G55750, AT4G21240, ATP-PRT2, AT3G45700,
HPT1, AT1G21470, AT3G54530, AT5G61880, NTMC2T6.2, AT2G28990, AT4G35720, AT3G47380, ARI15, iqd32, AT1G48625, MYBR1, HSD2, AT1G33180, AT3G27030, AT1G53430, AT5G61190, AT1G29710, AT2G07620, HB4, AP2, AT3G33070, MAKR3, SEC14, NAC041,
AT1G26970, BST1, AT2G40815, AT2G04290, HCF164, CRK31, AT2G19220, AT3G63360, PHE1, AT1G77840, AT1G51900, AT5G24040, CYP76C3, RBK1, MIR869, AT2G12475, AT2G41600, AT1G07120, AT1G08050, GTE2, AT1G62090, GPT2, AT5G55270, AT1G45238, PRA1.B6,
AT1G05320, WRKY23, AT3G05390, WRKY19, CYP77A5P, AT1G68970, CNGC13, AT3G45800, AT2G37310, AT5G28885, AT3G26990, PMT6, AT3G29300, SEC, GSH2, AT2G11620, AT1G05370, AT4G33820, XTH8, AT1G16570, AT2G06480, IRX14, AT1G29000, SSL1, AT4G24090,
AT3G13275, UGT76C1, CNBT1, AT4G05592, AT1G07747, AT2G31345, AT2G05330, AT1G29100, AT2G10860, NAC090, AT2G19910, AT1G67930, AT1G55030, AT5G61720, AT1G27000, AT3G13403, MORF3, AT3G15935, OBP2, SLD1, AT5G60000, AT4G01530, AT4G28260, AT5G40270, AT1G07520,
AT4G10290, TRE1, DAD1, AT5G28894, CAX1, AT3G02100, AT2G16690, AT4G00810, ACT9, AT2G28450, AT4G18820, AT2G34170, ATLIG4, ABCA1, AT5G01445, AT3G08780, AT4G16330, AT3G19740, AT4G35110, AT3G62710, AT5G10890, AT2G31751, AT1G22080, SK9, HAP2,
AT1G50630, AT1G33770, AT1G47405, AT3G29153, NCS1, NF-YB5, OVA6, AT2G44735, AT1G61830, FIP1, AT2G33090, AT2G04047, AT3G13280, AT3G01830, AT5G37950, AT2G18721, PHYLLO, AT4G09450, AT1G08120, URH2, AT5G35111, GulLO3, AT2G07362, NTF2B, AT5G47510,
AT2G07640, AT3G43358, UMAMIT25, PMAT1, AT4G10400, NDB4, AT5G37340, AT1G66450, AT4G03450, AT1G19710, HTA7, RTM2, AT3G04650, BEL10, HMT-1, AT1G23300, AT5G05910, NTMC2T6.1, AT3G51110, BZO1, BAN, AT3G56180, HPL1, AT3G05110, AT2G16367,
RLP54, FDH, AT2G36470, JAL22, AT3G33131, MIPS1, AT5G61100, AT3G19970, AT3G04980, AT3G46400, AT2G23808, AT3G16370, LAC5, AT4G18450, PnsB5, TAF11, AT3G04970, AT1G58602, AT1G63540, AT1G26800, AT1G12470, ABCB16, CHX2, PHB4, AT1G03660,
EMB1030, MYB80, AT5G07420, AT3G41345, AT1G62370, AT1G02150, GEX3, AT3G48550, AT3G33293, SYP131, AT1G02405, HCF106, ASP5, AT3G32387, NodGS, GPAT5, CDEF1, AT3G58310, AT1G47930, AT1G60010, EMB2770, AT2G20625, AT4G29250, VLN3, AT1G24580,
AT5G07850, AT5G41685, UPL4, AT5G20860, AT5G57960, MIR171a, ENODL20, AT5G49120, SUC8, AT4G36850, LSH5, AT1G72900, AT4G19450, TIM17-1, AT3G61678, ESL1, WAG1, AT4G28140, cdc2cAt, UPP, NADK2, AT4G03115, AT3G21610, RGF5, AT1G76210,
AZI1, AT2G24060, TSO2, AT2G36970, ATRER1A, AT3G59340, AT2G42900, NET1B, CSY5, RXF12, AT4G04423, AT1G07850, AT1G45100, AGL95, AT3G55550, AT1G51340, RACK1B_AT, AT1G06370, ARF4, ATL63, NET1C, AT5G40020, AT4G21890, AT5G10660, AT2G38410,
AT1G47810, AT3G20362, CAX7, RAD5, AT1G64295, AT1G52610, OBE2, RGF2, AT1G68140, AT1G60480, AT4G05370, MUR4, AT5G35760, AT1G41760, AT3G23960, WR3, LAP5, AT1G77746, AT1G63350, ASE1, AT4G13370, AT2G27670, PYL3, AT1G76570, AT5G06730,
UMAMIT6, AT5G48940, AT3G28923, AT5G65660, AT3G14780, LOX6, AMY1, ZIP9, SUVH7, NAC075, AT2G21560, RHA2B, ERD14, CYCD3;2, AT2G14980, BIR6, AT1G36070, AT1G69890, CRF7, CUL1, GEX1, AT2G27280, AT1G41825, SUR1, AT4G34920,
AT1G74150, AT2G20970, CBL5, AGP22, AT5G49640, AT4G04290, AT3G57958, LCR60, AT1G63960, CUL2, AT5G50120, AT3G51930, AT4G21640, AT3G31317, AT2G18900, AT2G45840, WNK3, AT3G43829, cpHsc70-1, AT4G37235, HSP60, AT1G20280, RHA2A, PAB4, LBO1,
AT4G27790, AT5G56530, AT3G56790, KNAT3, PP2-A2, CEL5, AT3G47130, RL3, C4H, EDA14, AT1G07740, PAD2, AT5G55890, AT5G35160, RPS6, AT1G33700, PERK14, AT4G07932, AT1G64560, AT4G30993, AT5G51260, CKX5, CYP71B32, AT2G18810, ABCB18,
AT1G17960, AT1G11770, TT7, AT3G15480, AT3G49020, AT5G03285, PPC3, AT1G76600, COL1, DHAR3, AT3G33193, AT1G49450, AT3G24250, AT1G67000, CYP705A20, AT3G59540, PRP4, ROPGEF6, AT2G19140, AT1G07750, SMC3, AT1G05170, AT1G61640, CAX5, NTRC
